GO0035162 embryonic hemopoiesis
Homo sapiens, miEAA, miRWalk GO mature

microRNAs (60):
- hsa-miR-19b-3p
- hsa-miR-30b-5p
- hsa-miR-17-5p
- hsa-miR-124-3p
- hsa-miR-1227-3p
- hsa-miR-20b-5p
- hsa-miR-424-5p
- hsa-miR-186-5p
- hsa-miR-372-3p
- hsa-miR-425-5p
- hsa-miR-877-3p
- hsa-miR-335-5p
- hsa-miR-96-5p
- hsa-miR-484
- hsa-miR-193a-3p
- hsa-miR-128-3p
- hsa-miR-33a-5p
- hsa-let-7d-5p
- hsa-miR-138-5p
- hsa-miR-1-3p
- hsa-miR-132-3p
- hsa-miR-92a-3p
- hsa-miR-200b-3p
- hsa-let-7b-5p
- hsa-miR-146b-5p
- hsa-miR-30c-5p
- hsa-miR-20a-5p
- hsa-miR-26a-5p
- hsa-miR-192-5p
- hsa-miR-16-5p
- hsa-miR-302b-3p
- hsa-miR-519c-3p
- hsa-miR-18a-5p
- hsa-miR-185-5p
- hsa-miR-10a-5p
- hsa-miR-130b-3p
- hsa-miR-222-3p
- hsa-miR-320a-3p
- hsa-miR-199b-5p
- hsa-miR-181c-5p
- hsa-miR-320b
- hsa-miR-106a-5p
- hsa-miR-19b-1-5p
- hsa-miR-21-5p
- hsa-miR-204-5p
- hsa-miR-193b-3p
- hsa-miR-27a-3p
- hsa-miR-221-3p
- hsa-miR-590-5p
- hsa-miR-26b-5p
- hsa-miR-205-5p
- hsa-miR-106b-3p
- hsa-miR-19a-3p
- hsa-miR-107
- hsa-miR-93-5p
- hsa-miR-215-5p
- hsa-miR-125b-5p
- hsa-miR-223-3p
- hsa-miR-296-3p
- hsa-miR-423-5p
